5-arachidonylglycerol_biosynthesis
Mus musculus, PANTHER Pathway, Enrichment Map gene sets

Identifier: P05726
Note: members projected from human orthologs

Genes (7):
- Plcb2 (phospholipase C, beta 2)
- Pla1a (phospholipase A1 member A)
- Dagla (diacylglycerol lipase, alpha)
- Plcb1 (phospholipase C, beta 1)
- Plcb3 (phospholipase C, beta 3)
- Lpl (lipoprotein lipase)
- Liph (lipase H)
